chronic obstructive pulmonary disease
Homo sapiens, Harmonizome dataset GWASdb SNP-Phenotype Associations

Link: http://jjwanglab.org/gwasdb/gwasdb2/gwasdb2/go_trait/HP:0006510
Set type: phenotype
Association: gene-phenotype associations by manual GWAS curation
Measurement: genetic association by data aggregation from genome-wide association and other genetic association studies

Genes (74):
SCGB1A1, ATP2C2, TMEM254, FAM13A, ANXA11, HYKK, HLA-C, RAB4B, SFTPD, PSORS1C1, IREB2, FTO, RNF150, CHRNA3, CDYL, PLCE1, ANXA5, FAM227B, MIR99AHG, FGF7, COL1A2, P2RX7, JAKMIP3, CNTN5, PTGS2,
EYA1, MAST3, SERINC5, KAZN, HYDIN, NTM, WWTR1, GSG1L, ERC2, KCNH1, MLF1, FOXP1, ADARB1, RARRES1, MIA2, GFM1, LXN, UST, SCNN1B, MEAF6, EEPD1, PLAGL1, CSMD1, TAF3, ATP11A,
LRRTM4, ERBB4, SDC2, IL17RA, SIAH3, SGCZ, RAB3C, CDKAL1, C6orf58, ROPN1, CNTN4, STMN2, STK39, MYO18B, AKAP13, STON2, OFCC1, PPFIBP2, PDE1A, ABCB11, KCNQ4, PAX8, SUSD4, GNG4
